Organism: Homo sapiens
Source: Enrichr library Rare Diseases AutoRIF Gene Lists
Set type: genes associated with a disease
Resource: https://amp.pharm.mssm.edu/geneshot/

Genes (105):
ZEB2 PDF GABRA5 MTHFR SNRPN SNRPF IDS CA2 PSD TRIO MOS MTOR CYFIP1 SCD OCA2 CIC M6PR TCF4 EPC2 HDAC1 RNF2 RCC1 CFTR TRPM6 SMS
PRKN CDKL5 KIT SP1 ERBB4 NIPA2 TG MSN EHMT1 NF1 USP29 YY1 ARC UBE2L3 CHRNA7 RHO NLRP7 MECP2 CHAT SLC9A6 SNURF GABRB3 HERC2 BDNF PTER
STS CA1 DYRK1A TCF7L2 MAGT1 MEF2C SNAI2 FMR1 ASCL1 MRS2 NIPA1 ARID4A ADSL C2 MC1R CEL IGF1R APBA2 NRXN1 IGF2R SP2 MEST GNAS ATP10A ATR
NDN SELL NAV1 HERC1 PML SCT FOXG1 PEG3 RPE IGF2 TUBGCP5 MKRN3 CDKN1C PRC1 MBD5 PI3 MAGEL2 SLC41A1 GABRG3 GRB2 DNMT1 RB1 REN SFRP5 SHANK3
MBP MAPK6 UBE3A GAB1 SCG5

Gene list: Angelman syndrome
